Carnitine palmitoyltransferases (CPT)
Homo sapiens, HGNC gene groups

References: PMID:40106976.

Identifier: HGNC group 2331
Parent terms: subgroup of Carnitine acyltransferases

Members (4):
CPT1C CPT2 CPT1A CPT1B
